GO term: succinyl-CoA:3-oxo-acid CoA-transferase activity
Species: Caenorhabditis elegans
Database: Gene Ontology annotations
Description: Catalysis of the reaction: succinyl-CoA + a 3-oxo acid = succinate + a 3-oxo-acyl-CoA.
Identifier: GO:0008260
Synonyms: 3-oxoacid CoA-transferase activity; Succinyl-CoA:3-ketoacid-CoA transferase
Parent terms: is a CoA-transferase activity
Aspect: molecular function
Evidence codes: IBA biological aspect of ancestor; IEA electronic annotation

Genes annotated directly (1):
- C05C10.3 (putative succinyl-CoA:3-ketoacid coenzyme A transferase, mitochondrial): enables, IEA; IBA
